Organism: Xenopus tropicalis
Source: Gene Ontology annotations
Aspect: cellular component
Evidence codes: IBA biological aspect of ancestor; IEA electronic annotation

Genes annotated directly (1):
- cyb561 (cytochrome b561): located in, IEA | is active in, IBA

Genes annotated directly: located in, IEA (8):
atp8a1, dbh, dnajc5, slc17a9, syt1, syt2, syt5, syt8

GO term: chromaffin granule membrane
The lipid bilayer surrounding a chromaffin granule, a specialized secretory vesicle found in the cells of adrenal glands and various other organs, which is concerned with the synthesis, storage, metabolism, and secretion of epinephrine and norepinephrine.
Identifier: GO:0042584
Parent terms: is a secretory granule membrane; part of chromaffin granule
